microRNA set: cellular response to luteinizing hormone stimulus (GO:0071373)
Species: Homo sapiens
Database: miEAA, GO Annotations indirect mature

microRNAs (2):
hsa-miR-148b-3p, hsa-miR-513a-3p
